# fructose 2,6-bisphosphate synthesis

Organism: Homo sapiens
Source: HumanCyc, ConsensusPathDB

Genes (5):
- PFKFB3 (6-phosphofructo-2-kinase/fructose-2,6-biphosphatase 3)
- TIGAR (TP53 induced glycolysis regulatory phosphatase)
- PFKFB1 (6-phosphofructo-2-kinase/fructose-2,6-biphosphatase 1)
- PFKFB2 (6-phosphofructo-2-kinase/fructose-2,6-biphosphatase 2)
- PFKFB4 (6-phosphofructo-2-kinase/fructose-2,6-biphosphatase 4)
